Gene set: positive regulation of plasma membrane bounded cell projection assembly (GO:0120034)
Species: Danio rerio
Database: FishEnrichr library GO Biological Process 2018
Set type: genes annotated to a Gene Ontology biological process

Genes (17):
- cdc42 (cell division cycle 42)
- cdc42ep1a (CDC42 effector protein 1a)
- cdc42ep1b (CDC42 effector protein 1b)
- cdc42ep2 (CDC42 effector protein 2)
- cdc42ep3 (CDC42 effector protein 3)
- cdc42ep4a (CDC42 effector protein 4a)
- cdc42ep4b (CDC42 effector protein 4b)
- cdc42ep5 (CDC42 effector protein 5)
- eps8a (EGFR pathway substrate 8, signaling adaptor a)
- eps8l1b (EPS8 signaling adaptor L1b)
- eps8l3a (EPS8 signaling adaptor L3a)
- eps8l3b (EPS8 signaling adaptor L3b)
- nrp1a (neuropilin 1a)
- ripor2 (RHO family interacting cell polarization regulator 2)
- tapt1a (transmembrane anterior posterior transformation 1a)
- tapt1b (transmembrane anterior posterior transformation 1b)
- zgc:154093 (zgc:154093)
